MP_ABNORMAL_L5_DORSAL_ROOT_GANGLION_MORPHOLOGY
Mus musculus, MSigDB 2026.2.Mm, Mammalian Phenotype Ontology

any structural anomaly of the group of nerve cell bodies located on the dorsal spinal roots within the vertebral column at the level of the fifth lumbar vertebra

Exact source: MP:0001022

Members (8):
Ntf3, Galr2, Ngfr, Gdf15, Gal, Dock3, Zfp106, Ntrk3
